optic chiasma development
Danio rerio, Gene Ontology annotations

The developmental process pertaining to the progression of the optic chiasm from its initial formation to the mature structure. The process begins when the pathfinding of the axons of the developing optic nerve cause some axons to cross at the midline of the brain and ends when the axons are mature.

Identifier: GO:0061360
Synonyms: optic chiasm development
Parent terms: is a animal gross anatomical part developmental process; part of optic nerve development
Aspect: biological process
Evidence codes: IMP mutant phenotype

Genes annotated directly (1):
- snf8 (SNF8 subunit of ESCRT-II): acts upstream of or within, IMP PMID:38423010
